caspase complex
Bos taurus, Gene Ontology annotations

A protein complex that contains one or more cysteine-type endopeptidases (also called caspases), which give the complex a peptidase activity with specificity for the hydrolysis of aspartyl bonds. These complexes may be involved e.g. in apoptotic or inflammation processes.

Identifier: GO:0008303
Synonyms: cysteine-type endopeptidase complex
Parent terms: is a endopeptidase complex
Child terms with annotated genes: GPI-anchor transamidase complex (5); calpain complex (1)
Aspect: cellular component
Evidence codes: IEA electronic annotation

Genes annotated directly (3):
- CASP9 (caspase 9): part of, IEA
- CFLAR (CASP8 and FADD like apoptosis regulator): part of, IEA
- FADD (Fas associated via death domain): part of, IEA

Further genes annotated to more specific terms (6):
- CAPNS1 (calpain small subunit 1)
- GPAA1 (glycosylphosphatidylinositol anchor attachment 1)
- PIGK (phosphatidylinositol glycan anchor biosynthesis class K)
- PIGS (phosphatidylinositol glycan anchor biosynthesis class S)
- PIGT (phosphatidylinositol glycan anchor biosynthesis class T)
- PIGU (phosphatidylinositol glycan anchor biosynthesis class U)
